phosphogluconate dehydrogenase (decarboxylating) activity
Caenorhabditis elegans, Gene Ontology annotations

Catalysis of the reaction: 6-phospho-D-gluconate + NADP+ = D-ribulose 5-phosphate + CO2 + NADPH + H+.

Identifier: GO:0004616
Parent terms: is a oxidoreductase activity, acting on the CH-OH group of donors, NAD or NADP as acceptor
Aspect: molecular function
Evidence codes: IBA biological aspect of ancestor; IEA electronic annotation

Genes annotated directly (1):
- T25B9.9 (6-phosphogluconate dehydrogenase, decarboxylating): enables, IEA; IBA
